# NSMCE2

Organism: Homo sapiens
Source: Harmonizome dataset Pathway Commons Protein-Protein Interactions
Set type: interacting protein
Association: protein-protein associations from low-throughput or high-throughput protein-protein interaction data
Measurement: association by data aggregation

non-SMC element 2, MMS21 homolog (S. cerevisiae).  (NCBI Entrez Gene Database, 286053)

Genes (20):
STAG2 NSMCE1 SMC3 NSMCE3 UBC PAN2 SMC5 RAD18 TUFT1 TSNAX RAD21 SMC6 SUMO2 WAPL ETV1 PDS5B NSMCE4A PDS5A SUMO1 SMC1A

Link: http://www.ncbi.nlm.nih.gov/gene/286053
